Organism: Candida albicans SC5314
Source: Gene Ontology annotations
Aspect: cellular component
Evidence codes: IEA electronic annotation

Genes annotated directly (2):
- CHC1 (clathrin heavy chain): part of, IEA
- CLC1 (Clc1p): part of, IEA

Further genes annotated to more specific terms (5):
- APM1 (Apm1p)
- CAALFM_C200490WA (uncharacterized protein)
- APL1
- APL2 (Apl2p)
- APL4 (Apl4p)

GO term: clathrin coat of trans-Golgi network vesicle
A clathrin coat found on a vesicle of the trans-Golgi network.
Identifier: GO:0030130
Synonyms: clathrin coat of TGN vesicle
Parent terms: is a clathrin vesicle coat; part of Golgi apparatus; part of trans-Golgi network transport vesicle membrane
Child terms with annotated genes: AP-1 adaptor complex (5)
